Synapse
Homo sapiens, Harmonizome dataset COMPARTMENTS Curated Protein Localization Evidence Scores 2025

The junction between a nerve fiber of one neuron and another neuron or muscle fiber or glial cell; the site of interneuronal communication. As the nerve fiber approaches the synapse it enlarges into a specialized structure, the presynaptic nerve ending, which contains mitochondria and synaptic vesicles. At the tip of the nerve ending is the presynaptic membrane; facing it, and separated from it by a minute cleft (the synaptic cleft) is a specialized area of membrane on the receiving cell, known as the postsynaptic membrane. In response to the arrival of nerve impulses, the presynaptic nerve ending secretes molecules of neurotransmitters into the synaptic cleft. These diffuse across the cleft and transmit the signal to the postsynaptic membrane. (Gene Ontology, GO_0045202)

Link: http://amigo.geneontology.org/amigo/term/GO:0045202
Set type: cellular component
Association: protein-cellular component associations by integrating evidence from manual literature curation
Measurement: association by literature curation

Genes (723):
ZC4H2, COLQ, C4A, TLN2, ACTN2, KPTN, ADAM10, ANKS1B, PPT1, MAP1S, ARF4, CABP1, CYFIP2, MPZ, SNAPIN, SHC4, CABP4, LNX1, METTL5, SLC35G2, ZNF804A, SLC35F1, APBB1, SLC35D3, UTRN,
TANC2, TOR1A, FRMPD4, MYO7A, COPS4, SEPTIN5, CXADR, DMXL2, SYNE1, APP, PLPPR4, COPS5, CACNA1C, TMEM230, SIGMAR1, SLC9A5, CACNB4, PCDH8, SCN9A, SLC30A3, SPG11, PPP3CA, CLN3, RAB43, DTNBP1,
IL1RAPL1, GPER1, DISC1, GPR179, SLITRK4, HRAS, GLRA1, SLITRK2, GSK3B, SDK1, ERBB4, CAMK2N2, ZDHHC15, ZDHHC12, ARFGAP1, SLC4A10, DLG5, CAMK2N1, TRIO, ICA1, SRPX2, TULP1, APPL1, RAB11A, SNX27,
DAO, APOE, CDK5, SRGAP2C, TMEM108, RAP1A, ARHGAP22, SWAP70, RNF112, PLAA, RGS14, PRKCG, RPL14, CYP46A1, PTPRN, IL1RAPL2, AGO2, F2R, AGRN, MCTP1, ARFGEF2, RORA, HIP1, ACHE, LIMK1,
RPS13, RPS14, RPS19, RPS18, PTPRS, PTPRD, PI4K2A, WNT5A, MUSK, OSBPL2, RAB26, CRIPT, SH2D5, PDZD2, MAGED4, VPS18, STX4, CNTNAP4, GNAQ, PDLIM4, PDLIM5, GPR158, SRGAP2B, BCR, NPTX1,
NPTX2, RAP2A, SMCR8, FABP5, NOS1AP, NSMF, CTNNB1, SNAP25, YWHAZ, VAMP1, SLC39A3, FGFR2, TRPV1, RPLP0, TSC22D4, ARHGAP32, ARHGAP39, RPL30, RPL38, ASCC1, DNAJA3, CLCN3, WNT3A, NETO1, STRN,
FAM81A, GRM7, RHOG, TSC2, ALDH1A1, SLC6A7, SLC6A4, SPOCK1, IQSEC2, IQSEC3, CLASP2, CORIN, NRG3, NRG1, KIRREL3, ARHGEF7, RHEB, TMEM240, SPHK1, SDK2, CHRNB1, SPTB, TPPP, RAD51, LRRTM1,
DSCAM, LRRTM3, TENM2, LRRTM2, TRIP4, EPHB2, CDK5R1, MYO9B, FLOT1, KIF1B, BRSK1, DIP2A, ABI2, FAM107A, ADCY8, KCNA2, SYT17, KCNA1, SRCIN1, ACTN1, ITGB3, ADGRL1, LRRK2, CDKL5, PCDH15,
DRD1, ACTN4, RPS25, RPS27, INPP4A, PALLD, WNT7A, MAPK8, SLC18B1, SEMA4C, SRGAP2, SIPA1L1, RAPGEF2, DYNLL2, ASIC1, GRAP, DOCK1, FLRT3, AGER, FMR1, NCOA3, ATCAY, NEURL1, TPRG1L, CRHBP,
CALY, MAGI2, MDGA1, INSYN1, RELA, TRAPPC4, NPTXR, ABR, MAPT, SNCAIP, SLC1A2, KCND2, IGSF21, RPS3, APBB2, DNMBP, LHFPL3, ABL1, CPEB3, PRRT2, ATP2B1, NR1D1, RPL12, SLC6A17, RPL8,
SEPTIN8, PLCB3, ADGRB1, RPL7, ELFN1, ATAD1, TMEM163, INSYN2A, ATP2B3, OTOF, MYH10, DOCK10, USP6, ARC, MT3, HCRT, PRKCSH, SARM1, SYDE1, HOMER1, HOMER3, HOMER2, SEPTIN2, SYDE2, GRID1,
CNIH3, AP3D1, SEPTIN3, CDC42, SEPTIN4, GABRA2, PPP1R9A, GRIA2, SEZ6, KALRN, GRIA1, ACOD1, INSYN2B, ACP4, HIP1R, GRID2, NANOS1, SLC1A1, RAB3A, NEDD4, PPP1R9B, GSG1L, CACNG5, STX19, UNC13C,
KCNB1, PNISR, CLSTN2, SERPINE2, STX12, STX10, UNC13B, BCAN, CADM3, TIAM1, NTS, EFNB3, EFNB1, USP8, UNC13A, TBC1D24, CADM1, ZDHHC2, STX11, RTN3, BORCS5, ADD3, RAB13, RAB12, CNIH2,
SEPTIN1, PDYN, MACO1, RTN4, VCAN, PPFIA2, PPFIA3, STX1A, ADD1, PPFIA1, GIPC1, TIAM2, ADD2, RGS7BP, ACTG1, SYT12, SYNJ2, LRFN3, LRFN2, LRFN1, PGRMC1, PTCHD1, LRFN4, PTPRN2, CACNG4,
ATP2B4, SYNJ1, SAMD14, PACSIN1, NCAN, ACTL9, CNTN4, CNTN6, PTK2B, GRIPAP1, RAB4A, GABRB2, STON1, GLRB, PTPRU, KCNC4, CACNG2, LZTS1, LZTS3, AMPH, PRSS12, MTMR2, HAPLN1, SNCA, HAPLN3,
HAPLN2, RPH3AL, SEMA3A, CBLN1, CBLN3, CLSTN3, CLSTN1, FYN, DVL1, FCGR2B, PRR7, MYOF, ADGRB3, CBLN4, CBLN2, NSF, AAK1, SCGN, AKAP5, C1QA, C1QC, HTR3A, HTR3C, HTR3B, HTR3E,
DNM1, DNM3, DNM2, KCND1, SLC6A2, KCND3, CHRNG, SYNPR, RAB3B, CHRND, CHRNE, RAB3C, RAB3D, NETO2, SLC5A7, SLC6A3, HTR3D, DYSF, METAP1, DNAJC6, P2RY1, NPFF, USH1C, TANC1, ATP6V1G2,
ATP6V1G3, GPHN, PLCXD3, CLTA, DNAJC5, PCLO, AKAP9, CAMK1, CAMKV, HRH4, HRH3, FER1L5, PICALM, CADPS, LRFN5, NTRK2, ATP6V1G1, CLTB, CHRNA9, SYAP1, RAB5A, SHISA8, SHISA9, CRHR2, DRD2,
GABRR1, GABRR2, GABRR3, DDI2, ITSN1, ITSN2, CALB2, NPTN, SLC32A1, SYNPO, SORCS3, KCNN2, NTF3, NTF4, FBXO45, SNCG, SNCB, RAB40AL, PDZRN3, CALB1, GRIN3A, GRIN3B, LIN7A, LIN7C, LIN7B,
VTI1A, VTI1B, CAMK2D, CAMK2G, SYN3, SYN1, GABRB1, GABRB3, STON2, RAB40C, RAB40B, RAB40A, SYPL1, SYPL2, DMD, BIN1, LRRC4C, LRRC4B, LLGL1, SYN2, SYNC, KCNMA1, CAMK2A, CAMK2B, RIMS4,
RIMS1, RIMS2, RIMS3, CDHR3, PDE2A, ADORA1, ADORA3, ADGRA1, SNTA1, SV2A, SV2C, SV2B, NUFIP1, ITGA3, SYT2, SYT4, SYT5, SYT7, SYP, SORBS2, MAP1B, SHANK3, SHANK2, SHANK1, NLGN2,
NLGN3, ARHGAP44, ABI3, KCNA4, SYT1, SYT8, SLC17A7, CADPS2, CPEB4, CPEB1, CPEB2, PRKAR2B, DLGAP2, DLGAP3, DLGAP1, DLGAP4, RAB3GAP2, SNAP91, SLC18A3, SLC18A2, SLC18A1, SLC17A6, CYFIP1, CPLX2, NRP2,
NLGN1, LRRC4, LRRC7, GRIA4, EPHA4, SLC17A8, SLC4A8, ITGB1, SVOP, CHRNA4, CHRNA5, CHRNA6, CHRNA1, CHRNA2, SYNGR4, SYNGR2, PENK, DAGLA, ADGRL3, PPFIA4, RTN1, KCTD12, KCTD16, GPC1, GPC2,
GPC4, GPC6, NLGN4Y, NLGN4X, FCHSD1, FCHSD2, SCRIB, CHRNA3, RNASE1, SYNGR1, GAP43, CTNND2, ATP1A3, BEGAIN, NRXN3, NRXN1, SYNDIG1, CPLX3, CPLX1, CPLX4, CLCN5, CLCN4, NMU, GRIN2B, BDNF,
CHRNB4, CHRNB2, CNTN2, DGKZ, DGKI, EXOC4, ANK3, SH3GL1, SH3GL3, SH3GL2, GAD1, CHRNA10, EFNB2, RPH3A, MPP3, MPP2, CHRNB3, GRIN2C, GRIN2A, HAPLN4, USP50, CTTNBP2, INA, BSN, RAPSN,
ACTBL2, VAMP2, SNTB2, SNTB1, ATP1B2, GABRA5, GABRA4, GABRA6, GABRA1, SHISA7, GLRA2, GLRA3, GRIN2D, ERC1, ERC2, PTK2, GPRIN1, PNOC, STX3, STX2, STX7, STX6, LGI3, DTNB, DTNA,
SYNGR3, C1QB, GABRA3, APBA1, PRNP, MCTP2, PICK1, ARHGEF9, CDH8, CDH2, RAB8B, RAB8A, SLITRK3, SLITRK1, POTEJ, POTEI, POTEF, POTEE, CHRM5, PSMA3, CSPG5, ZMYND19, APBA3, APBA2, NGF,
CAV3, DOC2A, DOC2B, GABRQ, GABRP, GABRE, GABRD, KCNC1, KCNC2, KCNC3, GRIA3, CHRFAM7A, CHRM4, CHRM3, ADAM23, ADAM22, MMP12, SHISA6, CACNG8, CACNG3, CACNG7, NEFM, NEFL, GIT1, GIT2,
GHRH, OPHN1, RHOA, GRM5, CASK, GRIK5, GRIK4, CHRM2, CHRM1, PPFIBP1, PPFIBP2, SLC8A1, SLC8A3, SLC8A2, MAPK8IP2, DLG1, ACAN, GABRG3, GABRG2, GABRG1, GRIK1, GRIK3, GRM1
